Organism: Homo sapiens
Source: Human Reference Atlas ASCT+B tables
Organ: allen brain
References: Bakken, Trygve E et al. 2021. “Comparative Cellular Analysis of Motor Cortex in Human, Marmoset and Mouse.” Nature 598 (7879): 111–19. https://doi.org/10.1038/s41586-021-03465-8.; https://doi.org/10.1038/s41586-021-03465-8

Gene markers (4):
LOC101927745, LOC105376987, PLCH1, RMST

Cell type: Exc L2-3 RORB RTKN2, allen brain
Located in: Primary motor cortex
